Organism: Mus musculus
Source: miEAA, GO Annotations indirect mature

microRNAs (37):
- mmu-miR-3065-5p
- mmu-miR-764-5p
- mmu-miR-17-5p
- mmu-miR-99b-5p
- mmu-miR-100-5p
- mmu-miR-410-3p
- mmu-miR-15a-5p
- mmu-miR-29b-1-5p
- mmu-miR-329-3p
- mmu-miR-669f-5p
- mmu-miR-466d-5p
- mmu-miR-669f-3p
- mmu-miR-467g
- mmu-miR-344e-3p
- mmu-miR-466k
- mmu-miR-2136
- mmu-miR-188-5p
- mmu-miR-669a-5p
- mmu-miR-669m-3p
- mmu-miR-5104
- mmu-miR-466i-5p
- mmu-miR-99a-5p
- mmu-miR-218-5p
- mmu-miR-466l-5p
- mmu-miR-297b-3p
- mmu-miR-362-3p
- mmu-miR-1942
- mmu-miR-466e-3p
- mmu-miR-344d-3p
- mmu-miR-3071-5p
- mmu-miR-466a-3p
- mmu-miR-466d-3p
- mmu-miR-1192
- mmu-miR-466n-3p
- mmu-miR-495-3p
- mmu-miR-669l-5p
- mmu-miR-669p-5p

microRNA set: vascular associated smooth muscle contraction (GO:0014829)
